# Post-Head Injury Coma

Organism: Rattus norvegicus
Source: Rat Genome Database disease ontology annotations
Evidence codes: ISO sequence orthology

Prolonged unconsciousness from which the individual cannot be aroused, associated with traumatic injuries to the BRAIN. This may be defined as unconsciousness persisting for 6 hours or longer. Coma results from injury to both cerebral hemispheres or the RETICULAR FORMATION of the BRAIN STEM. Contributing mechanisms include DIFFUSE AXONAL INJURY and BRAIN EDEMA. (From J Neurotrauma 1997 Oct;14(10):699-713)

Genes annotated directly (1):
- Trh (thyrotropin releasing hormone): ISO from CTD PMID:8690305

Identifier: DOID:9003416
Synonyms: Coma, Post-Traumatic, Prolonged; Post-Concussive Coma; Post-Concussive Comas; Post-Head Injury Comas; Post-Trauma Coma; Post-Trauma Comas
Parent terms: is a Coma; is a Craniocerebral Trauma
